# PD081941

Organism: Homo sapiens
Source: Probes & Drugs

Targets (4):
- AURKA (aurora kinase A): biochemical pActivity 6.37
- FLT1 (fms related receptor tyrosine kinase 1): biochemical pActivity 6.38
- FLT3 (fms related receptor tyrosine kinase 3): biochemical pActivity 7.75
- KDR (kinase insert domain receptor): biochemical pActivity 6.51
